Therapeutic Target Database, preclinical target

Drugs by highest clinical status
Discontinued in Phase 2: GW-766994 (antagonist)
Preclinical: JT07
Investigative: CCX-662 (antagonist)

Function: Known as interceptor (internalizing receptor) or chemokine-scavenging receptor or chemokine decoy receptor. Acts as a receptor for chemokines CXCL11 and CXCL12/SDF1. Chemokine binding does not activate G-protein-mediated signal transduction but instead induces beta-arrestin recruitment, leading to ligand internalization and activation of MAPK signaling pathway. Required for regulation of CXCR4 protein levels in migrating interneurons, thereby adapting their chemokine responsiveness. In glioma cells, transduces signals via MEK/ERK pathway, mediating resistance to apoptosis. Promotes cell growth and survival. Not involved in cell migration, adhesion or proliferation of normal hematopoietic progenitors but activated by CXCL11 in malignant hemapoietic cells, leading to phosphorylation of ERK1/2 (MAPK3/MAPK1) and enhanced cell adhesion and migration. Plays a regulatory role in CXCR4-mediated activation of cell surface integrins by CXCL12. Required for heart valve development. Acts as coreceptor with CXCR4 for a restricted number of HIV isolates. Atypical chemokine receptor that controls chemokine levels and localization via high-affinity chemokine binding that is uncoupled from classic ligand-driven signal transduction cascades, resulting instead in chemokine sequestration, degradation, or transcytosis.
Class: GPCR rhodopsin
Synonyms: RDC1; RDC-1; Gprotein coupled receptor RDC1 homolog; Gprotein coupled receptor 159; GPR159; G-protein coupled receptor RDC1 homolog; G-protein coupled receptor 159; Chemokine orphan receptor 1; CXCR7; CXCR-7; CXC-R7; CXC chemokine receptor type 7; CMKOR1; Atypical chemokine receptor 3
Gene: ACKR3
Target: C-X-C chemokine receptor type 7 (ACKR3)
